pts KO iModulon
Escherichia coli K-12 MG1655, iModulonDB, dataset precise815

Category: Carbon Metabolism
Method: independent component analysis of an RNA expression compendium
Expression variance explained: 0.12%

Member genes:
- ybgU (b4735): protein YbgU
- insB-4 (b0988): IS1 protein InsB [Replication, recombination and repair]
- icdC (b4519): protein IcdC [Energy production and conversion]
- osmB (b1283): osmotically-inducible lipoprotein OsmB [Cell wall/membrane/envelope biogenesis]
- cspI (b1552): Qin prophage; cold shock protein CspI [Transcription]
- nemR (b1649): DNA-binding transcriptional repressor NemR [Transcription]
- nemA (b1650): N-ethylmaleimide reductase [Energy production and conversion]
- gnd (b2029): 6-phosphogluconate dehydrogenase, decarboxylating [Nucleotide transport and metabolism]
- glk (b2388): glucokinase [Nucleotide transport and metabolism]
- ptsH (b2415): phosphocarrier protein HPr [Carbohydrate transport and metabolism]
- ptsI (b2416): PTS enzyme I [Carbohydrate transport and metabolism]
- crr (b2417): Enzyme IIA(Glc) [Carbohydrate transport and metabolism]
- igaA (b3398): inner membrane protein - inhibits the Rcs signaling pathway [Function unknown]
- mtlA (b3599): mannitol-specific PTS enzyme IICBA component [Carbohydrate transport and metabolism]
- mtlD (b3600): mannitol-1-phosphate 5-dehydrogenase [Carbohydrate transport and metabolism]
- mtlR (b3601): transcriptional repressor MtlR [Transcription]
- adeD (b3665): adenine deaminase [Nucleotide transport and metabolism]
- uhpT (b3666): hexose-6-phosphate:phosphate antiporter [Inorganic ion transport and metabolism]
- yidG (b3675): putative inner membrane protein [Function unknown]
- yidH (b3676): conserved inner membrane protein YidH [Function unknown]
- yidE (b3685): putative transport protein YidE [Inorganic ion transport and metabolism]
- yidQ (b3688): DUF1375 domain-containing putative lipoprotein YidQ [Function unknown]
- cbrA (b3690): colicin M resistance protein [Energy production and conversion]
- yidB (b3698): conserved protein YidB [Function unknown]
- yidZ (b3711): putative LysR-type transcriptional regulator YidZ [Transcription]
- cbrB (b3716): putative inner membrane protein
- cbrC (b3717): UPF0167 family colicin E2 tolerance protein CbrC [Function unknown]
- kup (b3747): K(+):H(+) symporter Kup [Inorganic ion transport and metabolism]
- maoP (b3764): macrodomain Ori protein [Function unknown]
- ppiC (b3775): peptidyl-prolyl cis-trans isomerase C [Post-translational modification, protein turnover,and chaperones]
- yifN (b3777): putative toxin YifN [Function unknown]
- rep (b3778): ATP-dependent DNA helicase Rep [Replication, recombination and repair]
- rhlB (b3780): ATP-dependent RNA helicase RhlB [Translation, ribosomal structure and biogenesis]
- hemY (b3802): protein HemY [Coenzyme transport and metabolism]
- hemX (b3803): PF04375 family protein HemX [Coenzyme transport and metabolism]
- tpiA (b3919): triose-phosphate isomerase [Nucleotide transport and metabolism]
- adiY (b4116): DNA-binding transcriptional activator AdiY [Transcription]
